# MRS1754

Organism: Homo sapiens
Source: DGIdb

Targets (4):
- ADORA1 (adenosine A1 receptor): inhibitor; GuideToPharmacology
- ADORA2B (adenosine A2b receptor): inhibitor; GuideToPharmacology
- ADORA2A (adenosine A2a receptor): inhibitor; GuideToPharmacology
- ADORA3 (adenosine A3 receptor): inhibitor; GuideToPharmacology
